Organism: Homo sapiens
Source: Enrichr library DisGeNET
Set type: genes associated with a disease
Resource: https://www.disgenet.org

Genes (93):
TAS2R38, CCL2, IL18R1, IL33, SYT1, TNF, AKR1B1, EZR, CCR1, DNAI1, COPD, IL19, IL1B, PRRT2, F2RL1, CFTR, STAT6, NFKB1, MYDGF, NOTCH2, CD28, ERN2, GORASP1, IL13, CCL5,
CCR3, IL9, PCBD1, CHI3L1, MUC5AC, DNAAF3, CCL26, SLPI, CHIA, IFNG, AHR, CD300LF, MUC5B, LTB, BPI, AGR2, DNAH5, IL2RB, PTGS2, WDTC1, GABPA, HAS2, TGFB1, IL20, IL10,
TGFA, HRH1, PCLAF, BDNF, EHF, PTGDR2, FEV, CXCR4, ICAM1, WNK1, SCGB1A1, SLC26A9, SYTL3, ADAMTS12, C3, MIR17, RELA, PDIA3, IL17A, SLC26A4, MMP1, KLF2, CCR8, EGFR, CCL11,
PCNA, SERPINB2, TLR4, EBI3, ATF6, IL25, ADRB2, LTB4R2, VEGFA, HLA-DRB1, MT-CO2, NFE2L2, IL5, ATF3, TSLP, IL4, CD38, IL6

Set: airway disease
